Organism: Mus musculus
Source: miEAA, miRTarBase mature

microRNAs (4):
mmu-miR-5098, mmu-miR-466b-3p, mmu-miR-466p-3p, mmu-miR-466c-3p

microRNA set: Nutm2
